Organism: Homo sapiens
Source: ChEA3, Enrichr query co-occurrence library
Content: the 300 genes that most often appear with the factor in gene lists submitted for enrichment analysis

Co-occurring genes (299):
NCOA3, LCOR, NEK7, EEA1, ARHGAP5, DENND1B, PCMTD1, HOOK1, ZNF292, PHIP, NFAT5, CTDSP2, RB1CC1, RICTOR, PDPK1, CREBRF, RO60, HNRNPU, ATRX, BHLHE40, EDEM3, BMPR2, HYCC2, ERBIN, INSL6,
ASPM, CPEB4, CEP350, TMEM106B, JMJD1C, TAOK1, EGR1, PANK3, ARRDC3, DDR2, COLEC11, PXDN, SKIL, UHMK1, NBEAL1, CHD9, HHAT, CLOCK, PIK3R1, NUFIP2, ROCK2, YOD1, PGAP1, KLHL24, TRPS1,
OSBPL8, TNPO1, CAMSAP2, MBNL1, SLC38A2, SLC39A10, QSER1, HOOK3, LYSMD3, BBX, DMXL1, MAP3K2, CREB1, NUCKS1, ANKRD12, LNPEP, ZNF148, TXNIP, AKAP11, ARL5B, PKN2, SLC4A7, REEP3, REV3L, AFF4,
MED13, NIPBL, SNX13, PTPN18, LPP, STAG2, NRIP1, DST, LPGAT1, ARID4B, PIK3CA, SUCO, TRPM7, XRN1, AKT3, MBNL2, TMTC3, PTPN4, CCNT2, PPIP5K2, AHCTF1, KIF5B, IL6ST, CDC42BPA, CNOT6L,
PIK3C2A, MGAM, TRIM33, NR1D2, VPS13A, NR3C1, CHD6, ETNK1, RASA1, CD2AP, PHF3, TRAF3, RFX7, LRRC58, ZDBF2, CCDC88A, PGM2L1, PSD3, ZMYM2, HIPK3, PCDHB16, SLC7A11, ATP13A3, RC3H2, ASH1L,
MIER3, ZMAT3, DPY19L4, ZHX1, FZD9, ELK4, JMY, BRWD1, RALGPS2, EPRS1, UBR3, FNDC3A, ARID4A, OXR1, KDM7A, G2E3, TTC14, VPS13C, GCC2, XPO1, ATXN1, PHF20L1, KLF12, PTP4A1, BAZ2B,
ENAH, AURKB, BTG2, UBE2W, MINDY2, ARID5B, DDIT4, GNPDA1, FOS, HECA, PHC3, TSC22D2, XPR1, RSF1, CDC73, TPR, FNIP1, KTN1, MIB1, SERPINB8, CEP170, MAN1A2, HOOK2, HLTF, APC,
CHML, FEM1C, TRIP11, RSBN1, ATM, FAM199X, RANBP2, LYST, EXOC5, ROCK1, PTEN, IVNS1ABP, RC3H1, ITGAV, ZFYVE16, BCLAF1, KITLG, ITM2C, MOB1B, GMFB, SPRED1, TET2, NFIA, UBA6, TBL1XR1,
SP3, FAR1, ATF3, LIN7C, KLHL28, ARFGEF1, PRKCSH, CCNG2, ITGB8, KLF6, SOS1, JUN, ESCO1, ABL2, TGFBR1, PBX1, ZZZ3, DPYSL2, PJA2, ARHGAP12, TENT4A, LMBRD2, ALCAM, MYO9A, PIKFYVE,
WDR26, UBN2, SMG1, NCOA2, RORA, FBXO30, ZBTB20, FAM135A, FNBP1L, KMT2C, WNK1, CCNG1, FCHO2, TFRC, SLC5A3, PPP1R15B, CEP290, FOXN2, CERS6, RRM2B, GLS2, SLC25A36, GTF2A1, SMC4, CLIC4,
UBE3A, ST8SIA4, NFIB, SPOPL, PTBP2, DNAJB4, ABCA1, MYSM1, TOP2B, CDK6, TEAD1, IRF2BP2, ZBTB38, POLR1G, HIVEP2, TMF1, UTRN, CNOT6, LAMC1, TMED5, DENND4A, ATP11B, ZDHHC21, DMTF1, RASA2,
CHD1, MAP1B, EEIG2, PHTF2, SESN3, GDNF, DUSP12, KLF7, ASCC3, VAMP4, XIAP, PTAR1, INO80D, AKAP9, INSIG1, TMEM123, USP34, CDKN1A, ATP2B1, SEC24A, SMCHD1, BCL6, KLF9, RAPH1

Transcription factor: ZBTB41 (zinc finger and BTB domain containing 41)
